Organism: Mus musculus
Source: Enrichr library MGI Mammalian Phenotype 2017
Set type: genes associated with a phenotype

Genes (31):
- Abca12 (ATP-binding cassette, sub-family A member 12)
- Acp2 (acid phosphatase 2, lysosomal)
- Aldh3a2 (aldehyde dehydrogenase family 3, subfamily A2)
- Brca2 (breast cancer 2, early onset)
- Cd34 (CD34 antigen)
- Chuk (conserved helix-loop-helix ubiquitous kinase)
- CTSV
- Cyp26b1 (cytochrome P450, family 26, subfamily b, polypeptide 1)
- Cyp7a1 (cytochrome P450, family 7, subfamily a, polypeptide 1)
- Egfr (epidermal growth factor receptor)
- Foxn1 (forkhead box N1)
- Gli3 (GLI-Kruppel family member GLI3)
- Grhl3 (grainyhead like transcription factor 3)
- Ikbkg (inhibitor of kappaB kinase gamma)
- Irf6 (interferon regulatory factor 6)
- Itgb4 (integrin beta 4)
- Krt10 (keratin 10)
- Krt14 (keratin 14)
- Lama3 (laminin, alpha 3)
- Lmna (lamin A)
- Lrig1 (leucine-rich repeats and immunoglobulin-like domains 1)
- Mapk8 (mitogen-activated protein kinase 8)
- Morf4l1 (mortality factor 4 like 1)
- Nfkbia (nuclear factor of kappa light polypeptide gene enhancer in B cells inhibitor, alpha)
- Nsun2 (NOL1/NOP2/Sun domain family member 2)
- Plec (plectin)
- Sav1 (salvador family WW domain containing 1)
- Sfn (stratifin)
- Sharpin (SHANK-associated RH domain interacting protein)
- Sufu (SUFU negative regulator of hedgehog signaling)
- TP63

Gene list: MP:0001231 abnormal epidermis stratum basale morphology
